Organism: Homo sapiens
Source: Probes & Drugs

Targets (7):
- SMN1 (survival of motor neuron 1, telomeric): biochemical pActivity 4.95
- KMT2A (lysine methyltransferase 2A): biochemical pActivity 5.45
- NPC1 (NPC intracellular cholesterol transporter 1): biochemical pActivity 5.55
- FFP: biochemical pActivity 5.15
- RAB9A (RAB9A, member RAS oncogene family): biochemical pActivity 5.45
- LMNA (lamin A/C): biochemical pActivity 4.75
- MEN1 (menin 1): biochemical pActivity 5.45

Compound: PD233251
